GRPEL1 (Homo sapiens): relations recorded in curated interaction databases

GRPEL1 interacts with AARS2 (BioGRID) [PMID 31536960, 34079125]; ACAD9 (BioGRID) [PMID 32877691]; ACTR2 (BioGRID) [PMID 22863883]; AHNAK (BioGRID) [PMID 26344197]; AIFM1 (IntAct/BioGRID) [PMID 29568061, 31536960]; AIMP2 (BioGRID) [PMID 31792442]; AK4 (BioGRID) [PMID 33961781]; ALDH18A1 (BioGRID) [PMID 31536960]; ALDH1B1 (BioGRID) [PMID 31536960]; ALDH2 (BioGRID) [PMID 31536960]; ANP32B (BioGRID) [PMID 22863883]; ARPC4 (BioGRID) [PMID 22863883]; ATF2 (IntAct/BioGRID) [PMID 22304920]; ATXN3 (BioGRID) [PMID 30455355]; AUH (BioGRID) [PMID 32877691]; AURKB (IntAct/BioGRID) [PMID 29568061]; BAG1 (BioGRID) [PMID 22863883]; BCKDHA (BioGRID) [PMID 31536960]; BET1 (IntAct/BioGRID) [PMID 29568061]; BNIP5 (BioGRID) [PMID 33961781]; BRCA1 (BioGRID) [PMID 26831064]; C1QBP (BioGRID) [PMID 32877691]; CAT (IntAct/BioGRID) [PMID 29568061]; CCAR1 (BioGRID) [PMID 26186194]; CCDC57 (IntAct/BioGRID) [PMID 32296183].
GRPEL1 interacts with CCDC90B (BioGRID) [PMID 32877691]; CDC25C (BioGRID) [PMID 27432908]; CFTR (IntAct/BioGRID) [PMID 26618866, 31324722, 36012204]; CLPP (BioGRID) [PMID 31056398, 32628020]; CMPK1 (BioGRID) [PMID 31536960]; COX8A (BioGRID) [PMID 34079125]; CS (BioGRID) [PMID 32877691, 34079125]; CUL4A (BioGRID) [PMID 32235678]; DENND2D (IntAct/BioGRID) [PMID 26186194, 28514442, 33961781]; DIABLO (BioGRID) [PMID 31536960]; DNAJA3 (BioGRID) [PMID 33957083]; DNAJA4 (BioGRID) [PMID 26344197, 33957083]; DNAJB1 (BioGRID) [PMID 26344197]; DNAJB12 (BioGRID) [PMID 33957083]; DNAJB14 (BioGRID) [PMID 33957083]; DNAJB2 (BioGRID) [PMID 33957083]; DNAJB3 (BioGRID) [PMID 33957083]; DNAJB4 (BioGRID) [PMID 26344197]; DNAJB5 (BioGRID) [PMID 33957083]; DNAJB6 (BioGRID) [PMID 33957083]; DNAJB7 (BioGRID) [PMID 33957083]; DNAJB8 (BioGRID) [PMID 33957083]; DNAJC11 (BioGRID) [PMID 33957083]; DNAJC14 (BioGRID) [PMID 33957083]; DNAJC15 (IntAct) [PMID 23263864].
GRPEL1 interacts with DNAJC16 (BioGRID) [PMID 33957083]; DNAJC18 (BioGRID) [PMID 33957083]; DNAJC19 (IntAct) [PMID 23263864]; DNAJC21 (BioGRID) [PMID 26344197]; DNAJC27 (BioGRID) [PMID 33957083]; DNAJC3 (BioGRID) [PMID 26344197]; DNAJC30 (BioGRID) [PMID 33957083]; DNAJC4 (BioGRID) [PMID 33957083]; DPP4 (BioGRID) [PMID 34709727]; DUT (BioGRID) [PMID 26344197]; ECHS1 (BioGRID) [PMID 31536960]; EEA1 (IntAct/BioGRID) [PMID 29568061]; EIF6 (IntAct) [PMID 17353931]; ELF1 (IntAct/BioGRID) [PMID 35140242]; ELF3 (IntAct/BioGRID) [PMID 35140242]; ELK1 (IntAct/BioGRID) [PMID 31980649]; ELK3 (IntAct/BioGRID) [PMID 35140242]; ELK4 (IntAct/BioGRID) [PMID 35140242]; ERCC6 (BioGRID) [PMID 31722399]; ETV4 (IntAct/BioGRID) [PMID 35140242]; ETV5 (IntAct/BioGRID) [PMID 35140242]; ETV6 (IntAct/BioGRID) [PMID 35140242]; EYA1 (IntAct/BioGRID) [PMID 27880917]; EYA3 (BioGRID) [PMID 27432908]; FDXR (BioGRID) [PMID 31536960].
GRPEL1 interacts with FH (BioGRID) [PMID 31536960]; FHIP2B (IntAct) [PMID 34882091]; FKBP10 (BioGRID) [PMID 31536960]; FKBP9 (BioGRID) [PMID 31536960]; FOXA1 (BioGRID) [PMID 35831314]; FOXL1 (IntAct/BioGRID) [PMID 35140242]; FUBP1 (BioGRID) [PMID 22863883]; GALT (IntAct/BioGRID) [PMID 32296183]; GATD3 (BioGRID) [PMID 32877691]; GFM1 (BioGRID) [PMID 32877691]; GLI2 (IntAct/BioGRID) [PMID 35140242]; GOLGA2 (IntAct/BioGRID) [PMID 29568061]; GRB10 (IntAct/BioGRID) [PMID 31980649]; GRPEL2 (IntAct/BioGRID) [PMID 26186194, 28514442, 33961781, 35831314]; GRSF1 (BioGRID) [PMID 31536960]; GTF2H4 (BioGRID) [PMID 31536960]; H3C1 (IntAct/BioGRID) [PMID 29568061]; H3C10 (IntAct/BioGRID) [PMID 29568061]; H3C11 (IntAct/BioGRID) [PMID 29568061]; H3C12 (IntAct/BioGRID) [PMID 29568061]; H3C2 (IntAct/BioGRID) [PMID 29568061]; H3C3 (IntAct/BioGRID) [PMID 29568061]; H3C4 (IntAct/BioGRID) [PMID 29568061]; H3C6 (IntAct/BioGRID) [PMID 29568061]; H3C7 (IntAct/BioGRID) [PMID 29568061].
GRPEL1 interacts with H3C8 (IntAct/BioGRID) [PMID 29568061]; HINT2 (BioGRID) [PMID 32877691]; HK1 (IntAct/BioGRID) [PMID 29568061]; HLA-B (IntAct) [PMID 17353931]; HSCB (IntAct/BioGRID) [PMID 28380382, 33957083]; HSPA1A (BioGRID) [PMID 32687490]; HSPA1B (BioGRID) [PMID 32687490]; HSPA2 (BioGRID) [PMID 26344197]; HSPA4 (BioGRID) [PMID 26344197]; HSPA4L (BioGRID) [PMID 26344197]; HSPA7 (BioGRID) [PMID 32687490]; HSPA8 (BioGRID) [PMID 26344197]; HSPA9 (IntAct/BioGRID) [PMID 23263864, 26344197, 28514442, 30021884, 33957083, 33961781 and 1 more]; HSPB1 (BioGRID) [PMID 26344197]; HSPH1 (BioGRID) [PMID 26344197]; IARS2 (BioGRID) [PMID 31536960]; IFIT1 (IntAct/BioGRID) [PMID 21642987]; IMMP2L (IntAct/BioGRID) [PMID 31617661]; ISG15 (BioGRID) [PMID 34599178]; ITPA (BioGRID) [PMID 26344197]; JUN (IntAct) [PMID 25609649]; LAMP1 (IntAct/BioGRID) [PMID 29568061]; LARP7 (BioGRID) [PMID 26725010]; LHX4 (IntAct/BioGRID) [PMID 35140242]; LHX8 (IntAct/BioGRID) [PMID 35140242].
GRPEL1 interacts with LMNA (IntAct/BioGRID) [PMID 29568061]; LRRK2 (IntAct/BioGRID) [PMID 31046837]; MCUB (BioGRID) [PMID 32877691]; MCUR1 (BioGRID) [PMID 32877691]; MDH2 (BioGRID) [PMID 26344197, 32877691]; METTL17 (BioGRID) [PMID 32877691]; MGARP (BioGRID) [PMID 31536960]; MGST3 (IntAct) [PMID 29568061]; MOV10 (BioGRID) [PMID 22658674]; MRM1 (BioGRID) [PMID 29568061]; MRPL58 (IntAct/BioGRID) [PMID 20186120, 32877691]; MRPS26 (BioGRID) [PMID 32877691]; MTG2 (BioGRID) [PMID 32877691]; MTIF2 (BioGRID) [PMID 32877691]; MTRES1 (BioGRID) [PMID 32877691]; MTRF1L (BioGRID) [PMID 32877691]; MYC (IntAct/BioGRID) [PMID 35013218, 35140242]; MYCN (BioGRID) [PMID 35013218]; NF2 (BioGRID) [PMID 26549023]; NFATC4 (IntAct/BioGRID) [PMID 35140242]; NIF3L1 (BioGRID) [PMID 22863883]; NINL (BioGRID) [PMID 26485645]; NTRK1 (BioGRID) [PMID 25921289]; NUDCD1 (IntAct) [PMID 29021621]; OXCT1 (BioGRID) [PMID 31536960].
GRPEL1 interacts with PAFAH2 (BioGRID) [PMID 31536960]; PALLD (IntAct/BioGRID) [PMID 26186194, 28514442, 33961781]; PAM16 (IntAct) [PMID 23263864]; PARL (IntAct/BioGRID) [PMID 31617661]; PDHA1 (BioGRID) [PMID 34079125]; PDPK1 (IntAct/BioGRID) [PMID 31980649]; PFDN4 (BioGRID) [PMID 31536960]; PHB1 (BioGRID) [PMID 27025967]; PLEKHA4 (BioGRID) [PMID 31091453]; PMPCA (BioGRID) [PMID 32877691]; PMPCB (BioGRID) [PMID 32877691]; PNPT1 (BioGRID) [PMID 35831314]; POLR1C (IntAct/BioGRID) [PMID 32296183]; PPP1CA (IntAct) [PMID 25593058]; PPP2R1A (BioGRID) [PMID 31536960]; PPP2R2B (IntAct) [PMID 19156129]; PRKAB1 (IntAct) [PMID 17353931]; PRMT8 (BioGRID) [PMID 18320585]; PROSER2 (IntAct/BioGRID) [PMID 28514442, 33961781]; PSMA1 (IntAct/BioGRID) [PMID 29568061]; QPRT (BioGRID) [PMID 31536960]; RAB11A (IntAct/BioGRID) [PMID 29568061]; RAB33A (BioGRID) [PMID 33961781]; RAB5A (IntAct/BioGRID) [PMID 29568061]; RAB9A (IntAct/BioGRID) [PMID 29568061].
GRPEL1 interacts with RAF1 (BioGRID) [PMID 36244648]; RCHY1 (BioGRID) [PMID 34091597]; RHOG (BioGRID) [PMID 31871319]; RIN3 (IntAct/BioGRID) [PMID 32552912]; RPA1 (BioGRID) [PMID 22863883]; RPA3 (BioGRID) [PMID 22863883]; RPRD1B (BioGRID) [PMID 22863883]; RPS6 (IntAct/BioGRID) [PMID 29568061]; RPUSD4 (BioGRID) [PMID 32877691]; SCLT1 (IntAct/BioGRID) [PMID 26638075]; SDF4 (BioGRID) [PMID 31536960]; SFXN1 (IntAct/BioGRID) [PMID 29568061]; SH2D3C (IntAct/BioGRID) [PMID 31980649]; SH3BGRL3 (BioGRID) [PMID 31536960]; SH3KBP1 (IntAct/BioGRID) [PMID 31980649]; SHC1 (IntAct/BioGRID) [PMID 31980649]; SHMT2 (BioGRID) [PMID 22658674]; SKI (BioGRID) [PMID 33961781]; SMAD5 (IntAct/BioGRID) [PMID 35140242]; SPATA24 (IntAct/BioGRID) [PMID 28514442, 33961781]; SPG21 (IntAct/BioGRID) [PMID 32296183]; SSBP1 (BioGRID) [PMID 32877691]; STIP1 (BioGRID) [PMID 26344197]; STMN1 (BioGRID) [PMID 26344197]; STXBP1 (BioGRID) [PMID 31536960].
GRPEL1 interacts with SUCLA2 (BioGRID) [PMID 31536960]; SUCLG1 (BioGRID) [PMID 31536960]; SUCLG2 (BioGRID) [PMID 31536960]; TERF1 (BioGRID) [PMID 20811636]; TESMIN (BioGRID) [PMID 33961781]; TFAM (BioGRID) [PMID 32877691]; TIMM44 (BioGRID) [PMID 26344197, 35831314]; TOMM22 (IntAct/BioGRID) [PMID 29568061]; TPPP (IntAct/BioGRID) [PMID 28514442]; TRAP1 (BioGRID) [PMID 34079125]; TRIM25 (BioGRID) [PMID 29117863]; TRIM67 (BioGRID) [PMID 36215168]; TSFM (BioGRID) [PMID 32877691]; TUFM (BioGRID) [PMID 32877691]; UBA1 (BioGRID) [PMID 31536960]; UBE2M (BioGRID) [PMID 28581483]; UCHL1 (BioGRID) [PMID 31536960]; VHL (IntAct) [PMID 17353931]; VIRMA (BioGRID) [PMID 29507755]; VPS35 (BioGRID) [PMID 31536960]; VWA8 (BioGRID) [PMID 32877691]; WBP2 (BioGRID) [PMID 27578003]; YWHAE (BioGRID) [PMID 31536960]; YWHAH (BioGRID) [PMID 31536960]; ZDHHC5 (IntAct) [PMID 31402609].
GRPEL1 interacts with ZRANB1 (BioGRID) [PMID 35944360].
GRPEL1 is in a complex with DNAJC15 (IntAct) [PMID 10339406, 14681455, 32074073]; DNAJC19 (IntAct) [PMID 10339406, 14681455, 32074073]; GRPEL2 (IntAct/CORUM) [PMID 10339406, 14681455, 28848044, 32074073]; HSPA9 (IntAct/CORUM) [PMID 10339406, 14681455, 28848044, 32074073]; PAM16 (IntAct) [PMID 10339406, 14681455, 32074073]; ROMO1 (IntAct) [PMID 10339406, 14681455, 32074073]; TIMM17A (IntAct) [PMID 10339406, 14681455, 32074073]; TIMM17B (IntAct) [PMID 10339406, 14681455, 32074073]; TIMM21 (IntAct) [PMID 10339406, 14681455, 32074073]; TIMM23 (IntAct) [PMID 10339406, 14681455, 32074073]; TIMM44 (IntAct/CORUM) [PMID 10339406, 14681455, 28848044, 32074073]; TIMM50 (IntAct) [PMID 10339406, 14681455, 32074073].